# PSKH2 (protein serine kinase H2)

Organism: Homo sapiens
Source: KEA3, STRING library
Content: functional partners from STRING

Associated proteins (510):
A1BG-AS1, AATF, ACCS, ACCSL, ACTN1, ACTN2, ACTN3, ACTN4, ADAM21, ADAMTS2, ADAMTS4, AHNAK2, AIF1, AIF1L, AKT1, AKT2, AKT3, ARF1, ARF3, ARF4, ARF5, ARF6, ARHGAP28, ARL1, ARL10,
ARL11, ARL13B, ARL14, ARL15, ARL16, ARL17A, ARL17B, ARL3, ARL4A, ARL4C, ARL4D, ARL5A, ARL5B, ARL5C, ARL6, ARL8A, ARL8B, ARL9, ARRDC1, ARRDC2, ARRDC3, ARRDC4, ARRDC5, ATP2A1, ATP2A2,
ATP2A3, ATP2C1, ATP2C2, ATR, AURKA, AURKB, AURKC, BLK, BTBD1, BTBD17, BTBD2, BTBD3, BTBD6, C3orf36, CABP1, CABP2, CABP4, CABP5, CABP7, CALB1, CALB2, CALM1, CALM2, CALM3, CALML3,
CALML4, CALML5, CALML6, CALN1, CAMKK1, CAMKK2, CAT, CDC25A, CDC25B, CDC25C, CDC37, CDC42, CDC7, CDK1, CDK10, CDK14, CDK15, CDK16, CDK17, CDK18, CDK2, CDK3, CDK4, CDK5, CDK6,
CDK7, CDK9, CDKL1, CDKL2, CDKL4, CETN1, CETN2, CETN3, CFAP251, CFL1, CFL2, CHD9, CHEK2, CHP1, CHP2, CIB1, CIB2, CIB3, CIB4, CLHC1, CLTC, CLTCL1, CLXN, COMMD7, CPLANE2,
CROCC, CRY1, CSNK1A1L, CSNK1D, CSNK2A1, CSNK2A2, CSNK2A3, CTCFL, CTDNEP1, CTDP1, CTDSP1, CTDSP2, CTDSPL, CTDSPL2, CUBN, CYP2A6, DIRAS1, DIRAS2, DIRAS3, DMC1, DNAJC27, DOCK5, DRC8, DSTN, ECT2L,
EEF1G, EFCAB11, EFCAB13, EFCAB3, EFCAB6, EFCAB7, EFCAB8, EFCAB9, EHBP1, EHBP1L1, EPHB6, EPS15, EPS15L1, ERAS, FAM169BP, FBXL7, FBXO16, FBXO24, FBXW10, FBXW10B, FBXW2, FBXW7, FBXW8, FBXW9, FKBP5,
FYN, GAK, GALNT17, GAPDH, GAPDHS, GART, GEM, GMDS, GPAT2, GPN2, GRIN1, GRIN2C, GSK3B, GUCA1A, GUCA1B, GUCA1C, GUCY2F, HCK, HMCN2, HMGCR, HORMAD1, HORMAD2, HPCA, HPCAL1, HPCAL4,
HRAS, HSF1, HSF2, HSF4, HSFX1, HSFX2, HSP90AA1, HSP90AB1, ILK, IPO11, IRAG1, IRAK4, KCNIP1, KCNIP2, KCNIP3, KCNIP4, KDM4B, KIAA0040, KIF25, KLHL31, KRAS, KRT31, LCK, LRGUK, LSM14A,
LYN, MAGI3, MAP2K1, MAP2K2, MAP2K3, MAP2K5, MAP2K6, MAP3K8, MAPK1, MAPK10, MAPK11, MAPK12, MAPK13, MAPK14, MAPK15, MAPK3, MAPK4, MAPK6, MAPK7, MAPK8, MAPK9, MEF2A, MEF2B, MEF2C, MEF2D,
MLKL, MOS, MRAS, MTCL1, MUS81, MYC, MYL1, MYL10, MYL11, MYL12A, MYL12B, MYL2, MYL3, MYL4, MYL5, MYL6, MYL6B, MYL7, MYL9, MYO1F, MYO5B, NCALD, NCS1, NDUFA9, NEK2,
NEK3, NEK6, NEK7, NIM1K, NKAIN1, NRAS, NUAK1, NUAK2, NUP210, OCM, OCM2, OSBP, OSBP2, OSBPL3, OSBPL6, OSBPL7, OXSR1, PAK1, PAK2, PCK1, PDIK1L, PDP1, PDP2, PEAR1, PHF3,
PIM1, PIM2, PIM3, PIP5K1B, PKMYT1, PNMA8B, POLR3E, PPEF1, PPEF2, PPP1CA, PPP1CB, PPP1CC, PPP2CA, PPP2CB, PPP3CA, PPP3CB, PPP3CC, PPP3R1, PPP3R2, PPP4C, PPP5C, PPP5D1P, PPP6C, PRDX1, PRDX2,
PRDX3, PRDX4, PRKAA1, PRKAA2, PRKACA, PRKACB, PRKACG, PRKX, PSMC3IP, PSMD2, PSMD3, PTK7, PTP4A1, PTPRU, PVALB, RAB11A, RAB11B, RAB12, RAB14, RAB25, RAB2A, RAB2B, RAB39A, RAB39B, RAB42,
RAB4A, RAB4B, RABL2A, RABL2B, RAC1, RAC2, RAC3, RAD1, RAD17, RAD50, RAD51C, RAD54B, RAD54L, RALA, RALB, RAP1A, RAP1B, RAP2A, RAP2B, RAP2C, RASD1, RASD2, RASL10A, RASL10B, RASL11A,
RASL11B, RASL12, RCVRN, REM1, REM2, RERG, RERGL, RGS18, RHBDL3, RHEB, RHEBL1, RHOA, RHOB, RHOBTB1, RHOBTB2, RHOBTB3, RHOC, RHOD, RHOF, RHOG, RHOH, RHOJ, RHOQ, RHOT1, RHOT2,
RHOU, RHOV, RHPN2, RIPK3, RIT1, RIT2, RND1, RND2, RND3, RNF17, RNF20, RPS6KB1, RPS6KB2, RRAD, RRAS, RRAS2, RYK, SCGN, SERINC2, SETBP1, SFN, SGK1, SGK2, SGK3, SLC2A10,
SLC2A12, SLC2A13, SLC2A6, SLC2A8, SMARCA2, SMARCA4, SND1, SNX21, SORBS2, SPATA21, SPO11, SPOP, SPOPL, SRC, SRF, STK11, STK16, STK24, STK25, STK26, STK3, STK32A, STK32B, STK32C, STK39,
STK4, STMN4, STX10, STX6, STX8, SUFU, SVIL, SYN1, SYN2, SYN3, SYNRG, TBCE, TDRD1, TDRD15, TDRD5, TDRD6, TDRD7, TEN1-CDK3, TESC, THSD4, TIMM50, TMEM178A, TNNC1, TNNC2, TOE1,
TPM1, TPM2, TPM3, TPM4, TRAF7, TRIB2, TRIM16L, TRIM23, TRIP13, TSSK1B, TSSK2, TSSK3, TSSK4, TSSK6, TTC12, TTN, TXNIP, UBLCP1, ULK3, UNC119, UNC119B, USP32, UTRN, VPS41, VSNL1,
WDR86, WEE2, YTHDF1, YWHAB, YWHAE, YWHAG, YWHAH, YWHAQ, YWHAZ, ZCCHC17
